Organism: Homo sapiens
Source: GTRD 20.06 (part 7 of 9)
Method: at least one ChIP-seq meta-cluster of the factor in the promoter, -1000 to +100 bp from the transcription start site

Bound genes, continued:
AP005432.1, OSR2, AC025287.2, RNF216-IT1, TAC3, ENSG00000248884, ENSG00000229093, AC005920.4, PNPO, MIR4487, KLRG2, ENSG00000264538, SCARNA16, B4GALT1, CBLN1, YEATS2, PCGF3, AP1G2, NUDT17, ACE3P, INPP5F, LAMP3, STARD13, ENSG00000279803, OR11H6,
LOC124904732, ENSG00000228286, SCFD2, CD46, ENSG00000279781, IFNAR1, CDH1, RNA5SP85, NXNL2, EMC10, ENSG00000234061, ENSG00000226664, AXDND1, RNA5SP386, FBXO34-AS1, HM13, SLC12A2-DT, SLAMF9, PMS2CL, ENSG00000228067, CTPS2, NCBP2AS2, SLC25A27, GALNT10, CCDC194,
MIR8058, USP27X, SHLD2P1, LOC107986777, CHID1, LINC00960, CYP2B6, SIX3-AS1, KIF1B, HTT, HUS1, RANBP6, IGLV10-54, AGPAT1, AC020978.4, ZDHHC13, SELENOK, PSD4, ZNF425, CD53, CISD2, ENSG00000253120, KATNBL1, MGA, RN7SL752P,
NTRK2, MIOS, ENSG00000279977, ENSG00000225138, SMIM13, ANKS3, IL5RA, OSER1-DT, EVA1A-AS, NUSAP1, PSMD11, RNU6-826P, ZNF8, CROCCP1, PHIP, BMX, AC002101.1, CDK19, CDK5RAP3, ENSG00000277511, CYTH1, PHF11, LOC124901449, FRMD3, TRMT44,
LINC01398, THBS1, DLG1, HEPACAM2, ZNF544, P2RY10, LOC124906346, AC007570.1, DNAJC13, S100A6, KDM4A, LOC101928093, ZNF34, TRPV2, M1AP, AC021549.1, GPM6A, LOC124902769, CNGB1, SCAND3, DPH1, RN7SL615P, ENSG00000261459, ZNF426-DT, YJU2B,
STRN4, AC104521.1, TAF11L12, MIR3180-4, ZNF416, MYCBPAP, ENSG00000283485, SMIM29-AS1, HNRNPK, XPNPEP3, RNU7-134P, CLGN, AKT2, C11orf52, DEPP1, MIR4539, CPA5, EBAG9, TMEM200A, ENSG00000273270, ZBTB41, AL365295.1, SLC41A1, ENSG00000279357, TNKS2-DT,
EFCC1, ENSG00000225506, FTSJ3, RNU6-1151P, AXIN1, CTDSPL2, ZRANB3, ANKRD42, RPN1, STAU2, RNASEK, PPIL6, IGFN1, BTBD1, APOL4, ENSG00000270605, AKR7A2, CD40, DBN1, BFSP1, AL390037.1, AATBC, OXNAD1, AC087752.3, LINC02983,
AKAP7, DHX8, ENSG00000280153, ZMYM5, PDXDC2P-NPIPB14P, RN7SL546P, CDKN3, ARHGAP27P1-BPTFP1-KPNA2P3, ENSG00000279306, NEAT1, ENSG00000223458, MPDU1-AS1, PRPF38AP2, LAD1, SMTN, ENSG00000269637, ENSG00000226856, ZNF497, NGEF, AC124067.1, ENSG00000251537, SCML4, ORAI1, SNX30-DT, MGAT4B,
BECN1, POU5F1B, ALG2, EVPLL, FADS1, SCLY, NDC1, COX18, RPL3, ENSG00000260608, RN7SL311P, ENSG00000244292, AC139768.1, ERGIC2, TRMT11, PHF6, CDC20-DT, NTHL1, PRRT2, MAGI3, SCT, MARCHF4, CEP112, AC019209.1, ENSG00000272994,
RAD51D, KCNG2, IDE, MAHAC, PMS1, COA6, ENSG00000222449, LRP1-AS, ENSG00000239293, TRIP13, RNU6-253P, AC110769.1, PIEZO1P1, H3C11, SPRYD7, ICAM5, ZNF302, TNNI3, IGHVIII-26-1, LCK, ZFYVE27, ENSG00000248926, ZNF579, LINC01235, NAAA,
ROR1, SLC43A1, DAB2IP, CCT2, H2AC7, LPAR5, DDB2, MGME1, UBFD1, AC098828.2, LINC02125, ENSG00000227706, ANKRD13C, AC090360.1, NAB1, INSL4, KDM3A, NCR2, CPSF6, AC004233.1, MIR4425, DYSF, ENSG00000283189, SNORD32A, SLC1A3,
UBQLN1-AS1, ZNF599, SREK1IP1, PPP1R3A, FSAF1, CCNO-DT, OR52E2, EIPR1, ZNF613, CENPE, ZNF37A, LIPK, SGMS1, SLC18A2-AS1, HACD1, AL360012.1, AC254629.1, GLRX3, SNORD73A, RGPD8, RCOR3, METTL23, KDM1B, GATD1-DT, ENSG00000267881,
GJB2, ENSG00000273151, PACRG-AS1, RNU6-819P, TMEM230, PDLIM1P4, SYNJ1, AL596087.3, CCDC167, DAP-DT, ZDHHC1P1, ENSG00000245910, LNCTAM34A, BCAR3, AP001628.2, DARS2, FGFR1OP2, TACC1, PRCC, KNOP1, ENSG00000267084, OTUD6B, MRPS23, ENSG00000279414, PPP2R3C,
MFSD12, GIHCG, RPA1, LRRC4C, MIR4794, MIS12, SS18, SLC38A11, ENSG00000267750, MECR, HMGN1P12, ENSG00000269547, FNBP4, LINC02733, PADI4, NUCB1-AS1, RPS4XP18, RPRM, PAQR6, FRA10AC1, LOC105370489, RNU6-918P, SRP9, TALDO1, ENSG00000258457,
PCBP1-AS1, ENSG00000283151, KCNIP1-AS1, MIR7849, RPL13AP, PLEKHB2P1, AC092916.1, GSEC, SNORA5C, ZNF155, C11orf24, ENSG00000258924, CACTIN, TRIR, FN3KRP, SPRED2, ENSG00000233720, STIM2, MAST4, LINC02716, TCP10L3, PRPF18, APOC2, CENPF, THAP8,
PECAM1, ENSG00000260441, AC009118.1, SPICP3, RAB8B, ENSG00000279814, ENSG00000283580, NPAS1, CERCAM, ARHGDIA, GPBAR1, ENSG00000257830, AC015726.2, EED, TRIM69, DGKA, AC092435.1, ENSG00000272762, LOC105377198, ENSG00000278334, ENSG00000280044, ENSG00000267312, ADGRA2, SLC6A20, IGDCC3,
ENSG00000231840, PABIR2, AC007405.3, AC023389.1, ENSG00000272525, ZNF236-DT, SLC2A1-DT, LOC105371712, SYS1-DBNDD2, RN7SL505P, LOC101928053, SLBP, PABIR1, CXorf58, SIGIRR, DRC5, REDIC1, PCID2, RBM3, EPN3, ENSG00000276302, PDIA3, LOC105374171, CLEC12B, CTSV,
ZNF165, ANKH, GYG2P1, KIF26A, SLC1A3-AS1, TRCG1P, PIWIL4, MCM6, NLRC4, BMP2K-DT, VSNL1, SYTL4, WDR46, PCF11, ENSG00000264066, ZNF460, STX17, RAB11FIP5, FCGR3A, LMAN1L, DNASE1L1, LMNB1, SSX18P, DYNLT1, EARS2,
FOXP2, UBC, CENPO, HMGCLL1, S100A9, NINJ2-AS1, IFT56, CASD1, LINC00707, ACOT7, DYNLRB2, CITED2, AC104758.4, RNF180, KBTBD11, MAP1LC3B, SMG1P5, ENSG00000279929, FBXO10, RN7SL736P, AC007938.2, ANKRD60, CYP1B1-AS1, SLC25A44, AP000350.5,
PDIA6, FGF14-AS2, MRFAP1, CINP, ICAM3, EIF4E3, SEC61G-DT, SLC12A8, ENSG00000254091, COL14A1, PGLS, ENSG00000279799, MAX-AS1, FOXL2NB, MRTFA, EIF2AK2, ENSG00000241434, GMPR2, VBP1, PPARGC1B, AGRN, RAPGEF4, ZNF593, ENSG00000232063, DCAF12,
AC044839.3, VWA8, AP5B1, SCARNA9, LOC102723896, RPS6KL1, KHDRBS3, NAPEPLD, ANAPC11, CLDN4, DDX20, TRMT61A, MRPL32, AC110769.2, HSPA2-AS1, TCEAL8, NFE2L2, AC126763.1, SCOC, UBXN2A, BUD13, NSD2, RNU6-911P, TRIM34, SLC25A35,
ZFAND3, HSD17B3-AS1, SHC4, PCYOX1L, CAPS2, CHURC1, LINC02243, DNAJC18, MIR762HG, CDC23, CCL17, ENSG00000249175, TMEM183AP1, ENSG00000267587, AC084864.1, ZNF395, RUSF1, AKR1C3, AC113346.1, KLHDC7A, ARPC1A, LIG4, PRELID3B, PAG1, AL355596.1,
ENSG00000273291, LSMEM1, DTD2, ENSG00000247049, AIMP1, AC012506.2, HEPACAM, NADSYN1, GCNT2P1, ENSG00000271318, RBMXL1, CD2BP2, RNU6ATAC, SYT14, PPARA, ST13, PACRG, EPHA5, ENSG00000280347, ENSG00000256077, LOC107986837, ENSG00000238029, DGAT2, TMEM71, BRIX1,
RNU6-391P, ENSG00000148362, PGPEP1, DDX6, MED17, FBXO21, FRMD8, LOC105369167, ENSG00000272523, WDR27, NFKB1, ENSG00000204121, MACO1, ISOC2, BORCS7, RFC1, SDC2, CIMIP4, PXK, LARP4, ARMC8P1, ICAM4-AS1, DCP1B, TRBV12-2, CFAP119,
WASHC4, SH3RF2, UBE2V2, FGD5P1, MT-TH, ENSG00000270604, RRM2P2, HADHA, MIR3176, ZNF273, WDFY3-AS2, ATXN1, ENSG00000257129, REXO1, ZNF843, CUL5, LINC01140, ENSG00000178082, RNU6-1242P, ENSG00000283619, CYP20A1, AC012313.7, AC079305.1, EFCAB6, DAAM2,
PDE6D, ZNF816, TRAV2, AMIGO3, SRP68, CHORDC1, POLD1, AL158147.1, LOC105377203, GTF2IP12, CUL3, TTC6, ZNF280C, AL158832.1, DDX41, DTD1, FBXL19-AS1, RASGRF2, ZBTB38, PSMC6, ENSG00000276087, DMRT1, SLC28A1, AKR1C2, ITGB8-AS1,
ZNF285, AC005154.4, MIB2, UBL4A, ENSG00000213153, B3GNT4, NRXN2, PPP1R13B-DT, NUDT16L2P, H2BC21, INTS6-AS1, NUP210L, CCDC74B, LOC100422263, IGFBP6, DIPK1A, DDX59, LRRK1, LINC01148, ENSG00000249212, ENSG00000248993, COL23A1, SFXN1, AC114781.2, KDM2A,
GLRB, GJA5, NEIL1, WASL-DT, MYO1E, PLS1, FAM47E, SLFN11, RUFY2, ENSG00000226938, RNU6-915P, IDI1, FTL, ENSG00000263237, FBXO25, ENSG00000183055, DGCR8, CWC27, THG1L, AC025283.2, ZNF10, KRTAP21-3, AL390961.2, SLC7A2, RPS4XP1,
AGO2, LST1, CYP17A1-AS1, NT5C, ZNF574, ZNF805, MIR662, ANKRD29, CFAP69P1, PPM1L, SEC23B, RANBP1, CKLF-CMTM1, SURF2, PTPN14, AQP5-AS1, ENSG00000260404, PSMB5, ENSG00000242337, PYCARD, ST6GALNAC6, FRRS1, SDHAF4, ENSG00000283627, ENSG00000225880,
EML6, ENSG00000268279, PRXL2C, LOC100420683, LIN7C, FAM171A1, TRBV8-1, RNU6-621P, TRIM9, AC034102.6, ENSG00000259775, TM9SF3, CELA3B, OBSCN, ARL4A, ENSG00000224916, APLF, ATG14, FBXO9, MIR4500HG, FCGRT, PRTN3, TRARG1, ZNRD2, CALML4,
PTS, CDK18, PTPRD, TBC1D23, ENSG00000229647, EDNRB, SOX12, VDAC3, TPSG1, H2BC13, ADAMTS7P4, TSPAN14, F11-AS1, DEF6, STK17A, FOXA1, AC040963.1, MAPK1IP1L, NEXN, FZD2, CDCA3, AL139237.1, ENSG00000264070, LOC100132834, PCDHGA12,
NFE4, LANCL2, PPP3CA-DT, LINC03034, PUSL1, ZNF711, PUF60, RNU7-124P, RPS19, CEP68, ENSG00000271063, ZNF836, ENSG00000277748, PRAC2, MOGS, TSLP, CLOCK, CDC42SE1, LINC02432, ANGPTL6, LINC02753, TMEM135, NUP153, ITGB4, UPK1A,
ENSG00000262903, LZTS2, CYP1B1, ZNF652, LRRC37A5P, SLC8A3, SEPTIN7P12, GMPR, ARRDC4, C7, ENSG00000257954, SNORA78, ANAPC1, DHDH, SYNCRIP, ENSG00000230477, PPP5C, NEK6, C10orf143, RN7SL2, ENSG00000260618, AP005264.1, ENSG00000218574, FAM50A, GDF5,
DYRK1B, RRP36, AC010536.3, TXNL1, TPGS1, NR3C1P1, COQ3, AC084125.3, RN7SL100P, FXYD5, TRBJ2-2P, ENSG00000248873, DNAH14, PALM3, PRSS56, CFHR1, HLA-DOB, LINC00856, AL160408.2, ZNF384, SLC33A1, LENG8, PGAP3, LOC107984010, FASN,
FLVCR1, ARHGAP1, ALPL, MIR4656, MANEAL, GRB7, RBFOX3, ZNF615, ENSG00000237539, TMEM181, RNU6-430P, RNVU1-2, RNASE4, RN7SKP171, CMC1, MLST8, TMED5, NR4A3, GGA2, RAB35, ANXA3, RN7SL160P, RHOH, ENSG00000260914, RIOX2,
DNAJB1, ENSG00000263370, UQCC4, RTL8A, PDE4D, CYP19A1, AC131934.1, CGB1, ANKRD17-DT, ATP8A1, NUDT16, ENSG00000280135, DPH7, RAB33B, PSME1, COX6CP5, FBXL15, CYS1, CDK2AP2, PNN, IQCH-AS1, OBSL1, ZNF444, TNFRSF10C, SAP30,
ENSG00000180385, ENSG00000228393, ENSG00000260526, LRP10, CSTF2T, SAMM50, THAP6, TAF9B, BLVRA, ENSG00000253917, DTWD1, ABHD5, CENPT, ANXA4, GDAP1L1, CYB5D1, ENSG00000236677, PLAU, RNU6-993P, AC090099.1, BAG5, CCDC57, GALM, DBF4B, COPG1,
CHRDL2, DDTP1, TCF7L2, CHML, ATXN2-AS, RHOBTB3, AASDHPPT, AC126696.1, RAD1, DFFB, VWA5A, ZNF644, DNAJA3, MIR6745, FKTN-AS1, ENSG00000266575, KIFAP3, SLC6A16, HPN, AC069234.5, ENSG00000231304, AAR2, SF3A1, ZNF468, INSYN1,
RNF34, TYROBP, ENSG00000259496, WDFY1, AP000474.1, ALKAL1, APPL2, ENSG00000237934, SNX14, PIK3CB, PDK3, GLT8D1, PPP1R36, NARF, GNAO1, ENSG00000223608, NPAS2, ENSG00000234636, FAM161A, SLC68A1, RNU6-244P, DUSP26, ADD3-AS1, BTF3L4, MECOM,
ENSG00000249692, PEX11B, PLIN5, SLC66A1, METTL5, GARNL3, KLF6, RNF14, LINC02070, PIGC, RNA5SP89, PDLIM4, LOXL3, VCF2, C15orf62, KDM4B, GEN1, NDUFAF2, ENSG00000280221, MRPS21P5, LINC02210-CRHR1, LINC01531, ENSG00000278324, ENSG00000158169, GPR35,
CTBP2P4, EI24, CHAF1B, FGGY, ZNF341, HCG15, LURAP1, ENSG00000253981, HIPK2, SLC28A2, UBXN2B, B9D1, AL031717.1, SOFU1, LOC124901196, VPS39, STX6, C1orf216, SLC16A13, RNU1-8P, OR13C8, COTL1, PPP2R2D, AC147067.1, FAM124B,
LYSMD3, GNAI2, VPS28, ANKRD13D, SYT16, NCAPG2, CHIT1, ENSG00000226239, ENSG00000231793, MBNL3, ABHD3, CLEC16A, CHURC1-FNTB, ADAM23, ARNT2, AL583722.2, PPP1R3E, CASC11, ATF6, PCOLCE, CFAP70, ENSG00000227934, ENSG00000254887, CFAP54, ENSG00000231747,
IP6K2, TEKT3, NQO2-AS1, AP2A1, KIAA1586, ENSG00000203395, AQP9, ENSG00000235579, TFIP11, NRL, ALDH3B1, CNKSR3, ENSG00000176882, LOC101929473, RNU6-798P, ENSG00000230593, NSUN3, RPS6P21, SFMBT1, RPL41, RBMY2KP, PNPT1, EBF2, ENSG00000250629, PTPN1,
ENSG00000261779, KRT8P31, FOXD3, DOCK4, WDR43, SYT5, VPS9D1-AS1, ENSG00000237118, ENSG00000276397, NDUFS3, LAMTOR5-AS1, ENSG00000281883, GM2A, FYN, ENSG00000270441, TSR1, MIR3976HG, ENSG00000235787, KANSL1, GNE, MSH5-SAPCD1, FAM241A, MRPL57, HNRNPR, ELFN1,
EVI5L, RN7SL652P, ASPG, NFE2L1, ENSG00000268088, LOC105374593, ENSG00000281039, AFF4, ZMYND19, TMEM179, KCNC3, TMEM101, ZNF18, PLEKHN1, LOC124904965, TIAL1, FTCD, LINC02693, OTX1, PKP3, ZC3HAV1, ENSG00000250770, CDK12, BRCC3, AC090844.2,
AOC3, AC002428.1, FAM204A, C1QTNF12, ABCC5-AS1, AL162386.2, MMP24OS, DUSP28, ENSG00000259564, AP5Z1, ZNF75D, PLTP, RNU6-513P, ENSG00000259641, RNU6-271P, SLC7A5P1, CTSE, PREX1, ENSG00000227245, POU2F1, RPS16, POU6F2, RARA, SKAP1, SNORD95,
LDAH, AC015813.4, ENSG00000186448, FAM163A, USP3, LYPD6B, THBS3, ZNF609, ENSG00000272367, CERS5, MRPL49, AC074050.3, ABI1, ENSG00000279752, ARAP2, WIZ, AC098614.1, HBM, TAGLN2, DOT1L, LOC105371789, NDUFB5, ZAP70, ZWILCH, GPR87,
CDC25C, RDX, ACHE, PRKAB1, KRT15, B4GALT5, EPPK1, AP3M2, RPS17P1, LARP1, ENSG00000203804, MIGA2, TAB1, MIR1538, MAF, ATP8B1-AS1, ENSG00000224078, ENSG00000243280, AL451049.1, LINC00330, AC008734.2, TMEM255B, PTEN, AL442128.2, SANBR,
COPB1, RPP14, NPFFR1, LINC00454, LAP3, ZDHHC18, ARID4B, CDK1, APPBP2, GUK1, MAN2A1, ASCC3, KLHL28, GAS7, AC021016.3, WRAP73, DHRS3, TRMT1, NCAPD2, SEC14L4, TACC2, SQOR, RPAP3, SYT8, ENSG00000254974,
CIMIP2A, RETREG1, ENSG00000130703, TIMM50, CCDC190, PRR19, LAMTOR1, BEST1, NUP43, IGLV4-69, CASP8, YAE1, IGF2R, AARS1, GSR, ENSG00000212978, FOXJ3, MTATP8P1, SKIC8, PKIG, ZDHHC1, SUPT4H1, FPGT, NIBAN2, HASPIN,
GSTO1, CYLD-AS1, GPATCH2L, TMEM107, EZR-AS1, FOXO4, RPL5P34, MYO19, LMBR1L, LINC01852, NUP50-DT, ELAVL2, ARHGEF2-AS2, PELI3, ENSG00000259363, ADGRB2, SPSB3, AC009093.2, ADGRV1, DEDD2, ZNF446, ENSG00000234784, EPHB6, RABL2A, FAM86HP,
PUM3, RNU6-317P, ENSG00000231802, CLEC4D, SWI5, GNB5, MPEG1, ENSG00000206120, CD84, MAP3K7CL, ENSG00000214347, MAS1L, IGLV3-9, NPEPPS, LOXHD1, ADCY10P1, PSEN1, GNPTAB, FAIM, NMNAT3, CSTF2, ZNF708, TMEM214, CDK13, IFRD2,
ATG16L1, PPP1R3B, HEY2, ENSG00000256500, SNORD61, UBE3C, SLC25A47, LINC02521, RNU6-180P, RNF145, HNRNPDL, ENSG00000231916, IFT140, SH3D19, LINC01354, PTER, AC004839.2, RRAGA, OPRD1, ARMC7, RNU6-377P, KCNC1, ENSG00000257390, SACK1C, TMEM223,
AC092675.2, MIR191, KIFC3, DNALI1, GVINP2, AC090983.1, ABCB7, ENSG00000269037, PRKCE, ARPIN, KCMF1, MRPS33, HBQ1, RNVU1-15, LINC00690, UBE2B, CLDN16, DCUN1D4, AC019349.1, ENSG00000279610, GORAB, AC008406.2, LOC105374629, CLPTM1L, LINC00652,
C21orf91, AC100810.3, TRBJ2-3, SRSF10, SLC61A1, GATD3, ZNF555, THUMPD3-AS1, MPO, C7orf25, PSKH2, RPRD1A, CMTR2, RABGGTB, LAMTOR4, THOC7, HOMER3, TPGS2, ANKRD52, ENSG00000272822, ENSG00000183239, CCDC97, TSPAN18, WFDC1, TST,
H3C9P, TRH, PKD1L2, PLAGL2, ENSG00000267740, MTRES1, YME1L1, DKC1, KPNA3, SMOC1, SNX11, LINC02688, MET, LOC101927093, ENSG00000275609, LOC105372435, CEP19, ATP6V1B1-AS1, ENSG00000261220, MOB3A, NQO1-AS1, IREB2, SIGLEC12, PCYT2, PHB2,
MYD88, UBAP2, RNF24, FBXO16, TLX1, NKAP, TUBB4A, ENSG00000249210, ENSG00000217078, GPR6, SYPL2, NOX5, AL596094.1, SCGB3A1, MIR199B, POP1, IQGAP2, FLJ42393, CHTF8, ENSG00000255236, FEZ2, MYO1D-DT, ENSG00000258359, ENSG00000237352, ENSG00000232334,
AC104472.1, KRT18P65, TTLL5, MIS18BP1, AC002511.1, SFMBT2, AKAP1-DT, GARS1, MED19, AC006213.2, LINC02652, PATJ, AC128709.1, TTC9B, AC011472.3, ENSG00000229462, LINC02684, QNG1, OR5H2, VPS45, GALE, ENSG00000248639, BASP1-AS1, RTN1, APLNR,
TWNK, SLC35E3, SPESP1, ENSG00000258197, MRPS16, MKI67, AC025947.1, HSP90B2P, RAB5C, ENSG00000271949, NEMP2, WASHC2C, ENSG00000273345, C19orf44, LOC105371062, AKNA, CDK2, RBMX2, GPR34, ENSG00000215483, COA6-AS1, IGLV3-32, SF3B3, LRRC30, UNC13C,
MIR6809, LINC00189, FO704657.1, ENSG00000228055, H2BC10, UBR7, LY6D, SLC33A2, SLC52A3, WAS, ZFAND6, TMEM239, LINC00237, CCNI, COL6A4P1, TSNAX, C11orf68, PLEK2, Z82244.2, PCSK4, CD24, IL20RA, RRAGC, IKBKB-DT, SMIM14-DT,
MED20, ZNF772, LINC01962, GEMIN2, ZBTB20, ASTL, ELAPOR2, AC092111.1, ACADSB, ENSG00000198454, MIR548L, CILP, CLCC1, RMRP, NXPH1, ZNF263, FIP1L1, HDDC3, CIMIP5, PPIH, ENSG00000233143, ENSG00000259687, MPST, ENSG00000228624, PPRC1,
SLC36A4, ENSG00000236877, RHOBTB2, MIR367, IGHVIII-13-1, ILF3, LOC100506444, CSNK1G1, DLGAP4-AS1, ENSG00000274310, TMEM204, ACAT1, NOTCH2, RNU6-696P, RPS9, SAFB, AC097639.1, LINC00301, HOXC5, ATAD2B, PJA2, AL034548.1, SYBU, RNU6-1155P, AC004854.2,
AC074029.3, AC008878.4, ENSG00000227492, TMEM25, ZBTB7A, ACTR3C, AC017015.2, AC022784.2, ENSG00000228076, CHL1, DICER1-AS1, TEX264, PRKAA2, TESK2, ANKLE2, CHRNA6, ENSG00000267519, ETF1, CCL3-AS1, KIF3B, ATP7B, STN1, ENSG00000279455, CRLF1, ENSG00000251485,
FKBP7, MT-TQ, MIR4659A, EDEM3, TRIM46, ENSG00000223657, COG3, CFAP126, ZNF316, ENSG00000271495, MIR4736, ZDHHC20, PROSER3, KCND1, LAMTOR5, ENSG00000228201, CDK6, JAGN1, TMX1, ZBTB5, ENSG00000255730, SMAD3, CNOT10, SERHL, TYMS,
ENSG00000272896, TMEM45A, ENSG00000258539, BSX, ANKUB1, AL050327.1, HERPUD2, AC025437.3, TPM3P9, AC008083.2, SNORD96B, CHKB, SH2D3A, ENSG00000250568, CARMIL3, COA5, HMGCS1, TMEM69, LAMA3, ENSG00000260007, AC100793.2, ABHD14A-ACY1, ADAM32, ZNF160, NEK11,
FAM120B, SLC35F2, TXNDC17, H3C7, RPS12P18, KAT2B, MIR5194, BIVM, ENSG00000232963, LINC00543, CMTM7, AC136698.1, ENSG00000260742, LIX1L, AF287957.1, CDKN1C, RNA5SP53, LRRC9, LOC124900316, PIP4P1, NBPF12, ENSG00000186047, ENSG00000241754, PRMT9, KATNAL1,
IER3, AGPAT2, EFNA5, ST7-AS2, RN7SL698P, ERI3, FABP5P3, CAPN7, PANK2, CNTLN, AC133106.1, MIR3945HG, ENSG00000237947, RABGAP1L, MIR1208, SRSF3, SLC2A4, ZNF506, ENSG00000259054, CACNG7, HOXC-AS1, UBE2M, FRMD5, LYRM7, TADA2A,
SNHG12, AC022706.1, AC010105.1, SARS1, CCPG1, AC009148.1, APOO, DHX29, AC068189.1, MRE11, FGF8, TOM1L1, KIF2A, TLK2P1, ACSF3, ENSG00000267432, ELOVL5, RFX5, CCDC69, LINC00506, ASB13, DISP2, AP1AR, ENSG00000260746, AC008154.1,
KCNE1, RNU6-1110P, GPR12, TP53AIP1, USP9X, RPL7AP82, ENSG00000227852, AP001972.4, MCL1, SMKR1, KBTBD11-AS1, TMEM105, PLPBP, AL109914.1, DENND1B, REPIN1, RN7SL794P, QSOX2, RBM25, NSG1, MARK3, ARHGAP10, AC092279.1, SLC2A11, SCARA3,
AC005828.3, KCNQ2, QTMAN-AS1, ENSG00000224839, LTBP3, AC005540.1, ARK2N, GANAB, SEPTIN9, ZNF799, VRK3, KDM1A, DAB1, MAGED2, UICLM, ZNF283, PDCD6IP, AP001180.2, SNORD27, GNL3LP1, OCRL, FBXL6, GALNTL6, DNMT3A, AC243830.2,
ALDH7A1, CDR2-DT, SLC12A9, GPAT3, RNU6-440P, LINC01583, DENND2C, EMILIN2, RBPJL, SIK3, NUDT5, ATMIN, ENSG00000257433, ORAI3, CCDC146, MIR3161, FKTN, AMZ2P1, MRPL53, LRRC37A14P, QTRT2, AL669970.1, ENSG00000258685, KATNAL2, STRN3,
NOVA2, MIR499A, RN7SL326P, PIN4, ZMYND15, MYL3, TNFRSF12A, KIF4A, MIEF2, ENSG00000280893, RBM15-AS1, MIR3188, ENSG00000231424, GUCY1B1, LOC100131736, UBE2H, ENSG00000274547, TMEM245, HELQ, KLF12, CCL8, AK2, PPP3R1, RNU6-1105P, HCST,
ENSG00000270435, USP8, EIF2S3, MROCKI, DAP, DNAH2, DSE, AC012368.1, ACOT11, ZNF696, SCAMP5, BID, ENSG00000228327, WDR87BP, RPL23AP11, AC010422.2, MBIP, TRGV5, SEC13, PCNP, TMPRSS3, COA4, SPOP, ENSG00000267144, TBC1D32,
ECHS1, PDSS1, FBXO34, LINC03011, ENSG00000268061, FAM3B, MAP3K6, H2BC16P, AC137579.2, DARS1, FAM171A2, CBFB, ADPGK, CD72, GSPT2, RPS15AP13, RN7SKP185, ZNF561, NAP1L4, ENSG00000230183, CPSF3, DRD1, TCN2, PEX10, CHRNA5,
AL022323.4, PKD2, ZNF471, LOC100128674, ZEB1-AS1, TMEM92, CITED1, MITD1, PITPNM2-AS1, SH3GLB2, ZNF773, GKAP1, ENSG00000257289, HDAC11, ENSG00000272384, AL356966.1, LINC01629, TPT1, ENSG00000229999, PFDN1, ENSG00000275038, REEP1, OTUB1, PDE11A, NUP93,
AC013286.1, TMLHE, ENSG00000279605, RN7SL444P, AL391834.1, MARCHF8, AC011524.1, ENSG00000275419, ANKRA2, PRKDC, TKT, RDH13, AP3S2, ENSG00000231207, PAN2, IKZF5, RN7SKP92, CXCL11, ZNF784, CCDC148, CROCCP2, PAFAH1B3, RPL6P4, THBS4-AS1, CCDC88B,
GDNF, ING4, SNORA16B, DPAGT1, IGHV3-60, HLA-DMB, ZBED5, ARL3, CPOX, ENSG00000267858, LINC02798, AP001363.2, TTC23L-AS1, SLC38A10, PKM, SUPV3L1, AL031705.1, ATXN1L, HMGA1, NRP2, CPTP, DEFA11P, BRWD1, RPL21P25, ELOVL7,
LOC105374524, RABL6, ENSG00000243404, GTF3C6, HARBI1, ENSG00000213160, SPTSSB, AC005225.2, ENSG00000283179, KLF4P1, AC090125.1, DPH3, CNR1, MAP2K3, PCNPP2, EFNA1, LOC124902108, COL4A6, LOC122455340, AC127002.2, KCNT1, TRIAP1, MRPL21, NRG1, DELEC1,
ECI2-DT, ENSG00000259372, ENSG00000279663, CYP39A1, TRIM52, AC025287.3, PDE7A, GSDME, PRELID1, PEBP4, ENSG00000272980, RPUSD2, SNTG2, BAG1, IGF2BP2-AS1, SIX6, MIR101-2, TENT5A, PLD1, LLPH, PITRM1, AMOTL2, SKOR1-AS1, RN7SL380P, RAVER1,
TM7SF2, ELF3, LRRC46, ENSG00000230137, RNA5SP243, HEMK1, CCDC68, TRAF3IP2, RGMB, RBAK, KCNAB1, HSD52, CACNB1, RNA5SP307, LINC01260, LRRC27, FAM53A, YBEY, ITGA10, AC079174.1, ENSG00000226968, WBP2, ZNF440, RNU6-218P, ENSG00000273571,
ENSG00000269471, KANSL2, EHD1, NHSL1, AC008897.2, MS4A3, LRWD1, CA5BP1, AL049871.1, NKX3-2, ENSG00000273217, SRRM2-AS1, C11orf91, ENSG00000260537, EPB41L1, SAMD11, LYST, HES5, RNU6-842P, ERCC6L, SEPTIN7, NBPF25P, ENSG00000254120, MIR4672, AC004233.2,
TRDD3, ERRFI1, HYAL2, UQCC2, SLC75A1, SHROOM2, ENSG00000279484, OXSM, SHLD3, MRFAP1L2, TMEM63A, GAS2L1, AK3, HBS1L, LINC02982, TRIM28, ENSG00000225580, MCU, ENSG00000199883, ENSG00000260148, MIR99B, POFUT2, VCP, GNAS-AS1, ACE,
ENSG00000186268, GALNT7, LOC100128833, GRK5, LINC01902, ENSG00000280311, MAZ, CPNE1, TPMT, ARHGEF17-AS1, ENSG00000225193, AC134682.1, STMN1, LOC101927018, GPC5, ENSG00000269139, UBXN11, IFTAP, AC126773.6, RPP21, STAT5A, RFC3, NUP62CL, VCAN, SYNJ2,
LSP1, PYGO1, DMKN, ENSG00000279631, LOC124902062, BCAN, FARP1, CERK, NAA80, NR1I2, SNX29, DOK4, ENSG00000250705, MYCT1, GUCA1A, LITAF, HCN3, ENSG00000224897, MIR181B2, PIH1D1, SCAF8, ENSG00000251396, ALG3, IL10RA, AC020900.1,
AQP4-AS1, ENSG00000226595, S100PBP, ENSG00000232663, CHRNA1, AL731571.1, TBX6, PCED1A, CDKL4, DPY19L2P1, ENSG00000280216, TRIM32, TMEM52B, ENSG00000226419, CORO6, GRIN2A, ATXN2L, OXCT1, Z82214.1, RNU6-302P, ENSG00000279460, TAPBP, TMTC3, DBIL5P, ARHGAP8,
SCP2, VPREB3, ENSG00000186493, DLD, AC105020.2, LINC02731, KIAA0586, GABBR1, SCAF1, CPE, MIR28, AC092468.1, AC099482.1, PALS1, DENND2A, RNA5SP21, RNA5SP437, ITPR1, KCTD19, ZNF624, TRIM29, TLE1, APEH, MAT1A, ATRX,
AC116366.1, PSME3IP1, BX539320.1, AP006623.1, SLC60A1, VEZF1, AC103876.1, ENSG00000183663, ENSG00000279368, AC244453.2, SLC30A9, CCDC177, PCNA, MIR3143, TM4SF5, ENSG00000281620, PPT2-EGFL8, SLAMF7, FRAS1, MAP2K6, AKR7L, NCAN, HCFC1, JAK2, FAM167A,
ZBTB22, CEP70, H2AC4, SAAL1, FAM117A, GNAL, SNORD114-25, SPATA22, AL031848.2, YIF1B, TBXAS1, OR4D7P, COQ4, AC026469.1, ARFGAP2, ENSG00000264881, MIR4757, ENSG00000273184, ABCC5, ENSG00000225358, H2AJ, ENSG00000233937, WWOX, UBB, LOC102723536,
SLC35G1, PCAT19, MYO7A, CLN8, ANKEF1, POFUT3, UGT1A6, CDT1, LOC102723708, MIR5588, BARHL2, MGC16275, RPL34P21, PHOSPHO2, AC005753.1, UTP14A, PIP5K1C, DYDC2, ASAP1, ITCH, TNXB, YES1, ENSG00000227953, OSCP1, ENSG00000186152,
CTDSP2, RPL21, KARS1, ENSG00000244653, ATP6V0B, P4HB, AC009305.1, ARL16, DNAL1, ENSG00000214189, NRIP3-DT, NEDD8-MDP1, MRM1, ZNF540, KRT10-AS1, RAB24, ZNF785, TDRG1, IRF6, SIPA1L2, ABRACL, BOP1, GGA3, PACS2, SLC30A10,
HOOK2, MIR6825, AC012464.2, METTL2B, AC008686.1, ENSG00000242162, ENSG00000238150, SMARCC2, AKAP11, ENSG00000234261, C6orf141, LINC02762, MCUB, AC015712.1, ENSG00000280416, LATS2, DTL, NOX4, PCCB, IGLV2-33, ENSG00000273129, STAT6, AC006003.1, SRP14-DT, AC022211.1,
GIPC1, HSD17B6, XRN2, ZNF274, ACTN1-DT, LINC02583, LINC00964, ENSG00000262402, RAB32, NR1D2, PPP1R12A-AS1, AC010463.3, MTFR1, COX10-DT, SCLT1, GP6, ACVR2A, ZSWIM8-AS1, BDNF-AS, TVP23CP3, TUBB8, AC091271.1, CBX2, SMAD7, KLF14,
BMP2K, ENSG00000224614, MIPEP, PORCN-DT, BRD3, SMC5, UTP3, ENSG00000232725, GPR21, GCLC, ENSG00000258476, DNTTIP2, JAG1, KRT74, RASSF8-AS1, ENSG00000236703, SELENOI, GRIP1, ENSG00000258633, AC018521.4, RAN, SSX20P, RAP2A, RNF168, ENSG00000276859,
AC020612.3, CEP78, ADGRG5, SLC22A11, ENSG00000227543, WDR83OS, LOC105372348, DCDC2B, CNOT2, ACTB, STEAP1B-AS1, LINC02709, SLC25A3, FADD, ICMT-DT, RAD51AP1, SNTB1, MARCHF7, ENSG00000269021, ETNK1, ENSG00000258740, LRIG1, ENSG00000132204, IFI35, SLC25A32,
MCRIP2, RPL23AP79, SEPTIN6, AL162171.1, CRYBB2P1, PTAR1, ENSG00000227589, ZC3H13, H2BP6, ENSG00000235035, AP001157.1, TIGD4, RAB5B, GFI1B, CENPW, LMX1B-DT, ENSG00000279300, RHOF, BET1, EPS15-AS1, NUMA1, HOXC9, FAM162B, DMTF1-AS1, AVL9,
CLU, DNAJC25-GNG10, TREML4, AC026471.4, C19orf84, MST1, KCNQ1OT1, NDUFB6, TRIM72, AC079466.2, EPHA4, AC135048.3, SLC30A1, PLEKHG4, FNBP1L, ENSG00000273179, ATP6V0CP3, MNT, MRNIP-DT, RBMS2, USF1P1, CCZ1, ENSG00000226840, LOC124900891, MTCH1,
LINC00028, AC107375.1, PLK4, PARVA, LINC02280, LINC03146, ENSG00000237021, CCR4, BTF3, ADGRD2, SNAPC2, ENSG00000250030, LOC101928525, ENSG00000268750, RFX2-AS1, SMARCAD1-DT, ENSG00000270570, MIR4519, LINC01780, RFX8, AL138966.2, CTNS, NOC2L, HK3, AC027373.1,
DENND3, AGO1, TOX2, CHD4, IGSF9, ENSG00000280132, FBXO24, LOC124903398, MPC2, MIR4665, ENSG00000223546, KCNK1, ENSG00000233264, FGF7, ZBTB8B, H3C13, ENSG00000279136, GSTZ1, LOC124904542, OPRM1, NLK, RASGRP2, ENSA, CELSR2, CD55,
RPL13A, AL022324.3, GNS, ZFAND3-DT, CUL1, PPIAP68, PLEKHM1P1, RIOK1, KIAA1328, KCNJ11, SPA17, IER5L, IQSEC2, SEL1L, AC242842.1, SNORD13P3, BSN-DT, OIP5, TEX19, MRAP-AS1, ARL17A, NR2C1, ZNF649-AS1, SLC35F4, CRYZ,
KHSRP, IFFO2, ENSG00000283219, AC016526.4, ENSG00000276722, DDB1, ENSG00000203363, ADAMTS17, KDELR2, PXMP4, DPPA4, SYCP1, AC096577.1, AC010326.3, GPR156, RDH10-AS1, NRDC, SLC22A17, ZNF586, ACAP3, CDV3, AL109976.1, LINC00937, LAPTM4B, FKBP4,
TTLL13, ENSG00000267628, NCOR1, IL17D, MIR25, ENSG00000263648, ENSG00000280046, ENDOV, NOL7, ELAVL3, MIR3939, ARPC4-TTLL3, DUSP7, LINC02154, ENSG00000280158, GNRHR2, SLC25A12, AL049597.2, IRF2, CMKLR1, ENSG00000262691, PLRG1, ZFP14, CSTF1, CREBL2,
AL442125.1, NAPA, NTN4, SATB1, CCDC88C, PCIF1, CIMIP7, CARMIL2P1, ZKSCAN3, CEACAM19, CCAR1, ENSG00000250231, TRAJ12, AL008718.2, STARD3, SAMD9, ENSG00000283590, PRODHLP, DELE1, RBM12B, UHRF2, KALRN, TMEM14B-DT, NBN, DDAH2,
MIR553, AL160006.1, SNHG31, ERVFRD-1, ENSG00000213174, ENSG00000234119, AQP11, TOX4, TTYH1, BCL11B, CCR3, VASH1, TMUB1, H2AZ2, ENSG00000248966, SPRY2, TRADD, SLC66A2, LOC101927822, CPED1, ZNF470, PFKFB4, TRIM23, LAPTM4A, ENSG00000270316,
ANKRD33B, COBLP1, ZMIZ1, HCG18, RPL12P8, YIPF5, SLC26A2, CHRNA4, ZSCAN20, CPA1, STX11, LINC00680, AC007100.1, KIF7, AL109811.4, CBX4, VSIG10, PARL, SSPOP, CRK, B4GALT6, CDK14, ABLIM3, ENSG00000271200, TARDBP,
ENSG00000249085, ATP2A1, ZNF358, ZNF566, LRATD1, C3orf80, UBE2E2-DT, PHKA2, LINC02323, DLG2, NT5C1B, LOC105372165, ENSG00000228536, ENSG00000277143, AC012055.1, ENSG00000225674, MIR7974, ENSG00000279011, JMJD7, LRRK2, SETBP1, HERC6, CABLES1, AP000786.1, IGLVV-66,
STYX, RAB39B, ANAPC7, ZNF295-AS1, ITGB2-AS1, CDC16, ELMOD3, AL161756.1, DHRS2, NUDT16L1, PTPRR, MED28, THUMPD3, HECA, RNF113A, AC007834.1, NSD1, CDH26, CALM3, HCG27, RFPL2, BCAS3, TOMM5, ENSG00000229421, MINDY3

Factor: NFE2 (nuclear factor, erythroid 2)
